Organism: Homo sapiens
Source: Gene Ontology annotations
Aspect: biological process
Evidence codes: IBA biological aspect of ancestor; ISS sequence or structural similarity

Genes annotated directly (1):
- SRGN (serglycin): involved in, ISS; IBA

GO term: maintenance of granzyme B location in T cell secretory granule
A process in which the protease granyme B is maintained in a secretory granule in a T cell and prevented from moving elsewhere.
Identifier: GO:0033382
Synonyms: maintenance of granzyme B localization in T lymphocyte secretory granule; maintenance of granzyme B localization in T-cell secretory granule; maintenance of granzyme B localization in T-lymphocyte secretory granule
Parent terms: is a maintenance of protease location in T cell secretory granule; part of granzyme B localization to T cell secretory granule
